snRNP binding
Rattus norvegicus, Gene Ontology annotations

Binding to a small nuclear ribonucleoprotein particle.

Identifier: GO:0070990
Parent terms: is a ribonucleoprotein complex binding
Child terms with annotated genes: U1 snRNP binding (11); U2 snRNP binding (2)
Aspect: molecular function
Evidence codes: IBA biological aspect of ancestor; IDA direct assay; IEA electronic annotation; ISO sequence orthology

Genes annotated directly (4):
- Snrpn (small nuclear ribonucleoprotein polypeptide N): enables, IBA
- Snrpb2 (small nuclear ribonucleoprotein polypeptide B2): enables, IDA PMID:1707521
- Prpf31 (pre-mRNA processing factor 31): enables, IEA; ISO
- Snrpb (small nuclear ribonucleoprotein polypeptides B and B1): enables, IBA

Further genes annotated to more specific terms (11):
Snrpg, Snrpd1, Snrpgl1, Snrpd2, Snrpd3, Snrpa, Snrpepl2, Snrpe, Snrpc, Strap, Snrnp70
